microRNA set: Platelet activation signaling and aggregation
Species: Homo sapiens
Database: miEAA, miRPathDB Reactome mature

microRNAs (31):
- hsa-miR-320c
- hsa-miR-365a-3p
- hsa-miR-3134
- hsa-miR-1268a
- hsa-miR-493-3p
- hsa-miR-23b-3p
- hsa-miR-6068
- hsa-miR-195-5p
- hsa-miR-585-3p
- hsa-miR-19a-3p
- hsa-miR-378a-3p
- hsa-miR-203a-5p
- hsa-miR-155-5p
- hsa-miR-126-3p
- hsa-miR-422a
- hsa-miR-1-3p
- hsa-miR-4662a-3p
- hsa-miR-205-5p
- hsa-miR-1268b
- hsa-miR-29b-3p
- hsa-miR-320b
- hsa-miR-29a-3p
- hsa-miR-3191-5p
- hsa-miR-200c-3p
- hsa-miR-6816-3p
- hsa-miR-224-5p
- hsa-miR-584-5p
- hsa-miR-4643
- hsa-miR-9-3p
- hsa-miR-668-3p
- hsa-miR-200a-3p
